Organism: Homo sapiens
Source: Enrichr library PFOCR Pathways 2023
Set type: genes read from a pathway figure of a published paper
Resource: https://pfocr.wikipathways.org/

Genes (10):
ACE, DLD, ERG, LUM, MAL, RPE, SDHA, THRB, TKT, TYR

Set: PMC5650995 F3
Study: PMC5650995
